Organism: Mus musculus
Source: MSigDB 2026.2.Mm, Mammalian Phenotype Ontology

Members (21):
- Ada (adenosine deaminase)
- Adora2a (adenosine A2a receptor)
- Bmp4 (bone morphogenetic protein 4)
- Bmpr2 (bone morphogenetic protein receptor type 2)
- Cavin1 (caveolae associated 1)
- Ccr5 (C-C motif chemokine receptor 5)
- Cybb (cytochrome b-245, beta polypeptide)
- Dsg2 (desmoglein 2)
- Epas1 (endothelial PAS domain protein 1)
- Erg (ETS transcription factor)
- Gucy1a1 (guanylate cyclase 1, soluble, alpha 1)
- Hif3a (hypoxia inducible factor 3, alpha subunit)
- Htr2b (5-hydroxytryptamine (serotonin) receptor 2B)
- Nos2 (nitric oxide synthase 2, inducible)
- Nos3 (nitric oxide synthase 3, endothelial cell)
- Nppa (natriuretic peptide type A)
- S100a1 (S100 calcium binding protein A1)
- Slc6a4 (solute carrier family 6 (neurotransmitter transporter, serotonin), member 4)
- Sod3 (superoxide dismutase 3, extracellular)
- Vegfb (vascular endothelial growth factor B)
- Vip (vasoactive intestinal polypeptide)

Gene list: MP_ABNORMAL_HEART_RIGHT_VENTRICLE_PRESSURE
any anomaly in the pressure within the right cardiac ventricle
Exact source: MP:0010755
